# adult-onset type II citrullinemia

Organism: Drosophila melanogaster
Source: Alliance of Genome Resources disease annotations
Evidence codes: IEA electronic annotation

A citrullinemia characterized by the sudden onset of various neuropsychologic symptoms such as disorientation, abnormal behavior, convulsions, and coma due to hyperammonemia that has material basis in homozygous or compound heterozygous mutation in the SLC25A13 gene on chromosome 7q21.

Associated genes (1):
- aralar1 (aralar1): implicated via orthology, IEA based on SLC25A13 (Hsa)

Identifier: DOID:0070342
Synonyms: AACD; Adult-Onset Citrullinemia Type 2; CDAA; citrin deficiency, adolescent- or adult-onset; CTLN2; Late-Onset Citrullinemia
Parent terms: is a Citrullinemia Type 2
